Relations of Homo sapiens PCDHB7 in curated interaction databases, through Pathway Commons

PCDHB7 interacts with ADGRG1 (BioGRID) [PMID 33961781]; AGPAT2 (BioGRID) [PMID 33961781]; AP1M1 (BioGRID) [PMID 33961781]; C1orf43 (IntAct/BioGRID) [PMID 28514442, 33961781]; C2CD2L (IntAct/BioGRID) [PMID 28514442, 33961781]; CISD2 (IntAct/BioGRID) [PMID 28514442, 33961781]; CLCN3 (BioGRID) [PMID 33961781]; CLSTN3 (BioGRID) [PMID 33961781]; DNAJC3 (BioGRID) [PMID 33961781]; ESR1 (IntAct/BioGRID) [PMID 31527615]; FAM131B (BioGRID) [PMID 33961781]; FGFR1 (BioGRID) [PMID 33961781]; GRAMD1A (IntAct/BioGRID) [PMID 28514442]; ITFG1 (BioGRID) [PMID 33961781]; ITGA6 (BioGRID) [PMID 33961781]; ITPRIP (BioGRID) [PMID 33961781]; KIAA0319L (IntAct/BioGRID) [PMID 28514442, 33961781]; LAMB1 (BioGRID) [PMID 33961781]; LSR (BioGRID) [PMID 33961781]; MAN1B1 (BioGRID) [PMID 33961781]; PCDH1 (BioGRID) [PMID 33961781]; PCDHB12 (IntAct/BioGRID) [PMID 28514442, 33961781]; PCDHB16 (IntAct/BioGRID) [PMID 28514442, 33961781]; PCDHB3 (BioGRID) [PMID 33961781]; PCDHGA10 (BioGRID) [PMID 33961781].
PCDHB7 interacts with PDZD8 (IntAct/BioGRID) [PMID 28514442, 33961781]; PIGA (IntAct/BioGRID) [PMID 28514442, 33961781]; PISD (BioGRID) [PMID 33961781]; POM121C (BioGRID) [PMID 33961781]; POMT1 (IntAct/BioGRID) [PMID 28514442, 33961781]; PTPRU (BioGRID) [PMID 33961781]; RETSAT (BioGRID) [PMID 33961781]; RNF149 (IntAct/BioGRID) [PMID 28514442]; RPL23 (BioGRID) [PMID 33961781]; SLC20A1 (BioGRID) [PMID 33961781]; SMPD2 (IntAct/BioGRID) [PMID 28514442, 33961781]; ST7L (IntAct/BioGRID) [PMID 28514442, 33961781]; SUN2 (IntAct/BioGRID) [PMID 28514442]; TAF6L (BioGRID) [PMID 33961781]; TMEM131L (BioGRID) [PMID 33961781]; TMEM201 (BioGRID) [PMID 33961781]; TMTC2 (BioGRID) [PMID 33961781]; TMTC3 (BioGRID) [PMID 33961781]; USE1 (IntAct/BioGRID) [PMID 28514442, 33961781].